VCPIP1 (Homo sapiens): relations recorded in MSigDB transcription factor motif sets

VCPIP1 has its expression controlled by AR; ELK1; FOXO4; HNF4A; MYB; NRF1; PAX5; ZIC2.